Organism: Mus musculus
Source: MSigDB 2026.2.Mm, Mammalian Phenotype Ontology

Members (7):
Foxc1, Ret, Fmn1, Dact1, Spry1, Lifr, Chtop

Set: MP_BLIND_URETER
a ureter ending in a blind-ended segment or pouch
Exact source: MP:0011797
